# Decreased sensory nerve conduction velocity

Organism: Homo sapiens
Source: Human Phenotype Ontology gene annotations

Reduced speed of conduction of the action potential along a sensory nerve.

Genes with this phenotype in their diseases (29):
- ATXN1 (ataxin 1): spinocerebellar ataxia type 1 (OMIM:164400, 1/9)
- BAG3 (BAG cochaperone 3): Charcot-Marie-Tooth disease axonal type 2JJ (OMIM:621095, 2/2)
- DNAJC3 (DnaJ heat shock protein family (Hsp40) member C3): juvenile-onset diabetes mellitus-central and peripheral neurodegeneration syndrome (OMIM:616192, 5/5)
- EGR2 (early growth response 2): Charcot-Marie-Tooth disease type 3 (OMIM:145900, 1/1)
- FLVCR1 (FLVCR choline and heme transporter 1): posterior column ataxia-retinitis pigmentosa syndrome (OMIM:609033)
- FXN (frataxin): Friedreich ataxia 1 (OMIM:229300)
- GDAP1 (ganglioside induced differentiation associated protein 1): Charcot-Marie-Tooth disease type 4A (OMIM:214400, 8/8)
- HPDL (4-hydroxyphenylpyruvate dioxygenase like): neurodevelopmental disorder with progressive spasticity and brain white matter abnormalities (OMIM:619026, 3/8)
- KIF1A (kinesin family member 1A): neuropathy, hereditary sensory and autonomic, type 2A (OMIM:201300)
- LIG3 (DNA ligase 3): Mitochondrial neurogastrointestinal encephalomyopathy (ORPHA:298, frequent)
- MFN2 (mitofusin 2): Charcot-Marie-Tooth disease type 2A2 (OMIM:609260)
- MPZ (myelin protein zero): Charcot-Marie-Tooth disease type 3 (OMIM:145900, 1/1)
- MTRFR (mitochondrial translation release factor in rescue): Autosomal recessive spastic paraplegia type 55 (ORPHA:320375, frequent)
- NGLY1 (N-glycanase 1): congenital disorder of deglycosylation 1 (OMIM:615273, 2/2)
- NOTCH2NLC (notch 2 N-terminal like C): neuronal intranuclear inclusion disease (OMIM:603472, 33/43)
- PMP22 (peripheral myelin protein 22): Charcot-Marie-Tooth disease type 3 (OMIM:145900, 1/1); Charcot-Marie-Tooth disease type 1A (ORPHA:101081, frequent)
- POLG (DNA polymerase gamma, catalytic subunit): Mitochondrial neurogastrointestinal encephalomyopathy (ORPHA:298, frequent)
- PRX (periaxin): Charcot-Marie-Tooth disease type 3 (OMIM:145900, 1/1)
- PTRH2 (peptidyl-tRNA hydrolase 2): Infantile multisystem neurologic-endocrine-pancreatic disease (ORPHA:456312, occasional)
- RETREG1 (reticulophagy regulator 1): neuropathy, hereditary sensory and autonomic, type 2A (OMIM:201300)
- RRM2B (ribonucleotide reductase regulatory TP53 inducible subunit M2B): Mitochondrial neurogastrointestinal encephalomyopathy (ORPHA:298, frequent)
- SACS (sacsin molecular chaperone): Charlevoix-Saguenay spastic ataxia (OMIM:270550)
- SCN9A (sodium voltage-gated channel alpha subunit 9): neuropathy, hereditary sensory and autonomic, type 2A (OMIM:201300)
- SLC12A6 (solute carrier family 12 member 6): agenesis of the corpus callosum with peripheral neuropathy (OMIM:218000)
- SPTLC1 (serine palmitoyltransferase long chain base subunit 1): neuropathy, hereditary sensory and autonomic, type 1A (OMIM:162400)
- TYMP (thymidine phosphorylase): Mitochondrial neurogastrointestinal encephalomyopathy (ORPHA:298, frequent)
- WNK1 (WNK lysine deficient protein kinase 1): neuropathy, hereditary sensory and autonomic, type 2A (OMIM:201300)
- YARS1 (tyrosyl-tRNA synthetase 1): Charcot-Marie-Tooth disease dominant intermediate C (OMIM:608323, 1/1)
- YME1L1 (YME1 like 1 ATPase): optic atrophy 11 (OMIM:617302, 1/3)

Identifier: HP:0003448
Synonyms: Decreased sensory NCV; Decreased sensory nerve conduction velocities
Parent terms: is a Decreased nerve conduction velocity; is a Abnormal sensory nerve conduction velocity
